CASTOR1 (Homo sapiens): relations recorded in curated interaction databases

CASTOR1 interacts with AKT1 (BioGRID) [PMID 33594058]; CASTOR2 (IntAct/BioGRID) [PMID 26186194, 26972053, 28514442, 33961781]; IFIT2 (BioGRID) [PMID 33961781]; MIOS (IntAct/DIP/BioGRID) [PMID 26186194, 26972053, 27487210, 28514442, 33594058, 33961781]; PLAAT4 (BioGRID) [PMID 33961781]; PSMD5 (IntAct/BioGRID) [PMID 32296183]; RNF167 (BioGRID) [PMID 33594058]; RXRA (BioGRID) [PMID 33961781]; TMA16 (IntAct/BioGRID) [PMID 32296183]; WDR24 (IntAct/BioGRID) [PMID 26186194, 26972053, 28514442, 33961781]; WDR59 (IntAct/BioGRID) [PMID 26186194, 26972053, 28514442, 33961781]; ZC2HC1A (IntAct/BioGRID) [PMID 25416956, 26186194, 28514442, 32296183, 33961781]; ZC2HC1B (IntAct/BioGRID) [PMID 32296183].
CASTOR1 is in a complex with CASTOR2 (IntAct) [PMID 14681455, 26972053, 27487210].